# Phocomelia

Organism: Homo sapiens
Source: Human Phenotype Ontology gene annotations

Missing or malformed long bones of the extremities with the distal parts (such as hands and/or feet) connected to the variably shortened or even absent extremity, leading to a flipper-like appearance, as opposed to other forms of limb malformations were either the entire limb is missing (such as amelia), or the distal part of a limb is absent (peromelia).

Genes with this phenotype in their diseases (7):
- ESCO2 (establishment of sister chromatid cohesion N-acetyltransferase 2): Roberts-SC phocomelia syndrome (OMIM:268300, 8/8); Roberts syndrome (ORPHA:3103, very frequent)
- FAAP100 (FA core complex associated protein 100): Fanconi anemia complementation group X (OMIM:621258, 1/3)
- NIPBL (NIPBL cohesin loading factor): Cornelia de Lange syndrome 1 (OMIM:122470, 1/34)
- RBM8A (RNA binding motif protein 8A): Thrombocytopenia-absent radius syndrome (ORPHA:3320, occasional); thrombocytopenia-absent radius syndrome (OMIM:274000, occasional)
- SF3B4 (splicing factor 3b subunit 4): Nager syndrome (ORPHA:245, occasional)
- TBX5 (T-box transcription factor 5): Holt-Oram syndrome (OMIM:142900); Holt-Oram syndrome (ORPHA:392, occasional)
- WNT7A (Wnt family member 7A): phocomelia, Schinzel type (OMIM:276820, frequent)

Further genes annotated to more specific terms (2):
LBR, LMBR1

Identifier: HP:0009829
Parent terms: is a Aplasia/hypoplasia of the extremities; is a Abnormal long bone morphology
Child terms with annotated genes: Upper limb phocomelia (2); Tetraphocomelia (2)
